Organism: Drosophila melanogaster
Source: FlyEnrichr library Anatomy GeneRIF Predicted zscore
Set type: genes predicted for the term from their co-expression with genes already linked to it

Genes (15):
l(2)gl, crb, dia, Egfr, Myo31DF, zfh2, sdk, shot, drpr, zip, trio, Itpr, sli, kug, Ptp52F

Gene list: midgut
